# adermatoglyphia

Organism: Caenorhabditis elegans
Source: Alliance of Genome Resources disease annotations
Evidence codes: IEA electronic annotation

A skin disease characterized by lack of epidermal ridges on the fingers, toes, palms and soles that has material basis in heterozygous mutation in the SMARCAD1 gene on chromosome 4q22.3.

Associated genes (1):
- smrd-1 (SWI/SNF-related matrix-associated actin-dependent regulator of chromatin subfamily A containing DEAD/H box 1 homolog): implicated via orthology, IEA based on SMARCAD1 (Hsa)

Identifier: DOID:0111357
Synonyms: absence of fingerprints; ADERM; ADG; congenital absence of fingerprints; immigration delay disease; isolated congenital adermatoglyphia
Parent terms: is a autosomal dominant disease; is a Genetic Skin Diseases
